Gene set: Carcinoma of ampulla of Vater
Species: Homo sapiens
Database: Enrichr library DisGeNET
Set type: genes associated with a disease
Resource: https://www.disgenet.org

Genes (19):
AGR2, APC, APOE, CD44, CYP1A1, EGFR, ELF3, ERBB2, HNF4A, KRAS, MIB1, MKI67, MSH2, PLAU, PML, PTGS2, RNASEL, SPP1, TP53
